Curated Gene Ontology annotations of one organism
Evidence codes: EXP inferred from experiment

extracellular region (cellular component, GO:0005576)
- P0DTV3 (Lesueurin): located in, EXP PMID:11784303

Organism: Rhyaconastes lesueuri
